# Dwarfism pituitary

Organism: Mus musculus
Source: miEAA, MNDR precursor

microRNAs (11):
mmu-mir-501, mmu-mir-470, mmu-mir-411, mmu-mir-382, mmu-mir-27a, mmu-mir-669b, mmu-mir-29c, mmu-mir-96, mmu-mir-22, mmu-mir-140, mmu-mir-676
